# carbon dioxide sensitive neuron

Organism: Drosophila melanogaster
Source: FlyBase phenotype annotations (phenotypic class, or the anatomical structure affected)

Neuron involved in the detection of carbon dioxide (GO:0003031).

Genes whose perturbation gives this phenotype (2):
- pros (prospero): pros<V78> (ectopic, somatic clone) PMID:22049409; pros<17> (ectopic, somatic clone) PMID:22049409; pros<IG2227> (ectopic, somatic clone) PMID:22049409
- mir-279 (mir-279 stem loop): mir-279<S096207> (ectopic, somatic clone) PMID:22049409

Further genes annotated to more specific terms (3):
lace, Dscam1, Ggamma30A

Identifier: FBbt:00100045
Synonyms: CO2 sensitive neuron
Parent terms: is a chemosensory neuron
Child terms with annotated genes: adult olfactory receptor neuron Gr21a/63a (5)
